endoplasmic reticulum Sec complex (GO:0031205)
Homo sapiens, miEAA, GO Annotations indirect mature

microRNAs (2):
hsa-miR-133a-3p, hsa-miR-324-5p
